# BBS7-related ciliopathy

Organism: Homo sapiens
Source: GenCC gene-disease validity submissions

Genes (1):
- BBS7 (Bardet-Biedl syndrome 7): definitive (autosomal recessive, ClinGen) PMID:12567324 PMID:15231740

Identifier: MONDO:1040042
